Organism: Arabidopsis thaliana
Source: Gene Ontology annotations
Aspect: molecular function
Evidence codes: IBA biological aspect of ancestor; IEA electronic annotation

Genes annotated directly (1):
- AT5G42150 (Glutathione S-transferase family protein): enables, IEA; IBA

GO term: prostaglandin-E synthase activity
Catalysis of the reaction: prostaglandin H(2) = prostaglandin E(2).
Identifier: GO:0050220
Parent terms: is a intramolecular oxidoreductase activity
